GOBP_CUT_CATABOLIC_PROCESS
Homo sapiens, MSigDB 2026.2.Hs, GO biological process

CUT catabolic process

Exact source: GO:0071034

Members (5):
ZCCHC7, DIS3, EXOSC2, EXOSC10, EXOSC3
